Organism: Homo sapiens
Source: miEAA, NPInter mature

microRNAs (4):
- hsa-miR-140-3p
- hsa-miR-374a-3p
- hsa-miR-374b-3p
- hsa-miR-409-5p

microRNA set: RP3-418A9.3
